Organism: Homo sapiens
Source: Enrichr library PFOCR Pathways 2023
Set type: genes read from a pathway figure of a published paper
Resource: https://pfocr.wikipathways.org/

Genes (9):
CDC20 SNCA MDM2 RAD21 CD14 SCT PCNA DCX BRAP

Gene set: PMC3322580 F4
Study: PMC3322580
